# neurogenic bladder

Organism: Mus musculus
Source: miEAA, MNDR mature

microRNAs (33):
- mmu-let-7a-5p
- mmu-let-7b-5p
- mmu-let-7c-5p
- mmu-let-7d-5p
- mmu-let-7e-5p
- mmu-let-7f-5p
- mmu-let-7g-5p
- mmu-let-7i-5p
- mmu-miR-103-3p
- mmu-miR-125b-5p
- mmu-miR-133a-3p
- mmu-miR-143-3p
- mmu-miR-145a-5p
- mmu-miR-16-5p
- mmu-miR-195a-5p
- mmu-miR-199b-5p
- mmu-miR-1a-3p
- mmu-miR-21a-5p
- mmu-miR-22-3p
- mmu-miR-23a-3p
- mmu-miR-23b-3p
- mmu-miR-24-3p
- mmu-miR-26a-5p
- mmu-miR-26b-5p
- mmu-miR-27a-3p
- mmu-miR-27b-3p
- mmu-miR-29a-3p
- mmu-miR-29c-3p
- mmu-miR-30a-5p
- mmu-miR-30b-5p
- mmu-miR-30c-5p
- mmu-miR-378a-3p
- mmu-miR-99a-5p
